response to nematicide (GO:0093002)
Caenorhabditis elegans, WormEnrichr library GO Biological Process AutoRIF Predicted zscore

Set type: genes predicted for the term from their co-expression with genes already linked to it

Genes (200):
aat-5, abts-3, acy-1, acy-3, aex-3, amt-3, arcp-1, atgp-1, atln-2, avr-14, bam-2, bug-1, C26D10.6, C29H12.6, cab-1, camt-1, cca-1, ccb-1, cdk-14, cdka-1, ceh-18, cest-19, cfi-1, cha-1, che-12,
ckr-2, cla-1, clh-2, clip-1, cmk-1, cpna-5, daf-5, dgk-1, dgk-3, dgk-5, DH11.5, dlk-1, dmsr-1, dmsr-8, dop-2, dop-5, dyc-1, dyn-1, eat-4, egl-10, egl-19, egl-2, egl-8, exc-7, exp-2,
F10E7.9, F21D12.3, F28E10.1, F32B5.7, F54E4.3, F54G2.1, feh-1, fmil-1, frm-3, frm-8, gar-2, gar-3, gbb-1, gbb-2, gfrl-1, glc-3, gpa-7, gpcp-1, H01G02.3, H10E21.5, hda-4, hif-1, ida-1, ilcr-1, inx-1,
jip-1, jnk-1, jph-1, K05F1.6, kcc-2, kcnl-1, kin-1, kin-2, kin-29, kin-36, klp-4, klu-1, kvs-3, lad-2, lec-3, lev-10, lgc-39, lgc-50, lim-9, lin-14, lin-2, madd-4, marc-5, max-1, mec-1,
mef-2, mfsd-6, mgl-2, mgl-3, mig-39, mpz-1, nca-2, ncx-2, ncx-4, nep-11, nep-21, nep-26, nhr-1, nlg-1, nrsn-1, nrx-1, nssp-70, olrn-1, pde-1, pde-4, pdfr-1, pef-1, pghm-1, pitp-1, pkc-1,
plc-1, pll-1, ptl-1, ptp-1, ptp-3, qui-1, rab-3, rbf-1, rgs-6, rhgf-1, rig-3, rimb-1, rpy-1, sad-1, saeg-1, seb-3, sem-4, shk-1, shl-1, sipa-1, slo-1, slo-2, snf-11, sng-1, snt-1,
snt-4, sol-1, spv-1, syd-1, T12A7.2, T13H5.1, T23F2.2, T28D6.4, T28D6.5, tag-180, tax-6, tbc-16, tmc-1, tom-1, tpa-1, trk-1, trp-2, twk-17, twk-2, unc-1, unc-10, unc-103, unc-104, unc-13, unc-14,
unc-16, unc-18, unc-2, unc-31, unc-36, unc-41, unc-43, unc-49, unc-53, unc-58, unc-64, unc-7, unc-73, unc-77, unc-79, unc-80, unc-82, unc-9, W05H12.1, xbx-5, Y54G2A.26, Y64G10A.7, ZC581.9, zfh-2, ZK265.7
